Structure: MSpapa
Species: Caenorhabditis elegans
Database: WormBase anatomy annotations
Description: embryonic cell
Identifier: WBbt:0006672
Parent terms: is a embryonic cell

Genes expressed here (5):
- hlh-2 (Helix-loop-helix protein hlh-2): WBPaper00002826
- elt-6 (Transcription factor elt-6): WBPaper00004833
- med-1 (GATA-type domain-containing protein): WBPaper00004636
- pha-4 (Defective pharyngeal development protein 4): WBPaper00040986; WBPaper00003134
- egl-18 (Putative transcription factor egl-18): WBPaper00004833

Genes expressed here: WBPaper00040986 (24):
attf-2, C25D7.10, ceh-36, ceh-43, ceh-6, cnd-1, dsl-1, egl-27, F16B12.6, gadr-1, glp-1, his-72, hlh-1, hmg-1.2, hnd-1, isw-1, lin-13, moe-3, myrf-2, pbrm-1, ref-2, sup-37, swsn-7, T22C8.3
